# RNA-DNA hybrid ribonuclease activity

Organism: Homo sapiens
Source: miEAA, miRPathDB GO Molecular function mature

microRNAs (1):
hsa-miR-193b-3p
